Organism: Drosophila melanogaster
Source: FlyEnrichr library GO Biological Process GeneRIF Predicted zscore
Set type: genes predicted for the term from their co-expression with genes already linked to it

Genes (99):
- Nost (Nostrin)
- egl (egalitarian)
- ck (crinkled)
- gcl (germ cell-less)
- msl-1 (male-specific lethal 1)
- par-1 (par-1)
- Crtc (CREB-regulated transcription coactivator)
- Pxt (Peroxinectin-like)
- wts (warts)
- raptor (raptor)
- chif (chiffon)
- Gug (Grunge)
- Cnot4 (CCR4-NOT transcription complex subunit 4)
- rno (rhinoceros)
- lok (loki)
- Nedd4 (Nedd4)
- tor (torso)
- kis (kismet)
- Set8 (SET domain containing 8)
- slpr (slipper)
- Wdr62 (WD repeat domain 62)
- fs(1)N (female sterile (1) Nasrat)
- Sec16 (Secretory 16)
- cno (canoe)
- Brca2 (BRCA2, DNA repair associated)
- cal1 (chromosome alignment defect 1)
- Lsd-2 (Lipid storage droplet-2)
- rictor (rapamycin-insensitive companion of Tor)
- mask (multiple ankyrin repeats single KH domain)
- rdx (roadkill)
- Chd1 (Chromodomain-helicase-DNA-binding protein 1)
- Sik3 (Salt-inducible kinase 3)
- Tao (Tao)
- CG3632 (uncharacterized protein)
- Ada2b (transcriptional Adaptor 2b)
- elg1 (enhanced level of genomic instability 1)
- ADD1 (ADD domain-containing protein 1)
- Ptp4E (Protein tyrosine phosphatase 4E)
- ssp2 (short spindle 2)
- retn (retained)
- pcs (parcas)
- nuf (nuclear fallout)
- Lk6 (Lk6 kinase)
- Ptp69D (Protein tyrosine phosphatase 69D)
- Gyc76C (Guanylyl cyclase at 76C)
- crb (crumbs)
- Pkn (Protein kinase N)
- Dab (Disabled)
- tay (tay bridge)
- hop (hopscotch)
- Sirt1 (Sirtuin 1)
- Lrrk (Leucine-rich repeat kinase)
- CycG (Cyclin G)
- ovo (ovo)
- Jarid2 (Jumonji, AT rich interactive domain 2)
- CG6927 (uncharacterized protein)
- G9a (G9a)
- Duox (Dual oxidase)
- Pdk1 (Phosphoinositide-dependent kinase 1)
- Kdm5 (Lysine demethylase 5)
- sdk (sidekick)
- CycE (Cyclin E)
- for (foraging)
- dom (domino)
- stx (stuxnet)
- Fs(2)Ket (Female sterile (2) Ketel)
- dco (discs overgrown)
- CycA (Cyclin A)
- zld (zelda)
- g (garnet)
- vas (vasa)
- Girdin (girdin)
- Atg17 (Autophagy-related 17)
- sima (similar)
- BicD (Bicaudal D)
- srl (spargel)
- bru1 (bruno 1)
- E(bx) (Enhancer of bithorax)
- S (Star)
- smg (smaug)
- jvl (javelin-like)
- E23 (Early gene at 23)
- Atg13 (Autophagy-related 13)
- Afti (Aftiphilin)
- nej (nejire)
- wisp (wispy)
- mahe (maheshvara)
- Jabba (jabba)
- ftz-f1 (ftz transcription factor 1)
- tral (trailer hitch)
- skd (skuld)
- psq (pipsqueak)
- Ubr3 (Ubr3 ubiquitin ligase)
- gwl (greatwall)
- milt (milton)
- fwd (four wheel drive)
- east (enhanced adult sensory threshold)
- fs(1)M3 (female sterile (1) M3)
- otu (ovarian tumor)

Gene set: posttranscriptional regulation of gene expression (GO:0010608)
